Organism: Homo sapiens
Source: Enrichr library PFOCR Pathways 2023
Set type: genes read from a pathway figure of a published paper
Resource: https://pfocr.wikipathways.org/

Genes (17):
- CDH1 (cadherin 1)
- ETS1 (ETS proto-oncogene 1, transcription factor)
- FAS (Fas cell surface death receptor)
- FOS (Fos proto-oncogene, AP-1 transcription factor subunit)
- FOXC2 (forkhead box C2)
- HMGA2 (high mobility group AT-hook 2)
- ID2 (inhibitor of DNA binding 2)
- MMP2 (matrix metallopeptidase 2)
- MMP9 (matrix metallopeptidase 9)
- RHOA (ras homolog family member A)
- SMAD2 (SMAD family member 2)
- SMAD3 (SMAD family member 3)
- SMAD4 (SMAD family member 4)
- SMURF1 (SMAD specific E3 ubiquitin protein ligase 1)
- TLR4 (toll like receptor 4)
- ZEB1 (zinc finger E-box binding homeobox 1)
- ZEB2 (zinc finger E-box binding homeobox 2)

Gene list: PMC3726964 F3
Study: PMC3726964
